vein
Homo sapiens, Harmonizome dataset TISSUES Text-mining Tissue Protein Expression Evidence Scores

Any of the tubular branching vessels that carry blood from the capillaries toward the heart. (BRENDA Tissue and Enzyme Source Ontology, BTO_0000234)

Set type: tissue
Association: protein-tissue associations from automated text-mining of biomedical literature
Measurement: association by text-mining

Genes (1182):
REN, ALB, SELP, INS, GCG, ICAM1, F2, KNG1, F5, AFP, SERPINC1, SELL, PLAT, F3, SELE, GOT1, GOT2, EDN1, NOS3, VCAM1, NPPA, TNF, TAC1, PTPRE, PCLAF,
SST, PROS1, SOD2, F8, SELPLG, VWF, ACE, EDNRA, PLG, MADCAM1, ALPG, ALPL, ALPP, HBA2, STK10, POMC, HBA1, CALCA, PCNA, MPO, NPY, MMP9, PGF, FN1, MMP2,
IL1B, ITGA4, TBX1, THBD, IL6, ESAM, CRP, AVP, MLX, SERPINF2, CD34, CCK, EVL, TACR1, ITGAM, GLB1, ITGA2B, CAT, GAST, FOXF1, PIGA, VEGFA, GNRH1, MTHFR, EDN3,
CDH5, CCL2, F12, GUCY2C, NPR1, TACR2, FGF2, EPHB4, BLVRB, NOTCH1, AHSP, VIP, TIMP1, GGT1, EFNB2, F10, CSN1S1, SERPINE1, IFI30, PLAU, IVL, DNAH8, ACKR1, TACR3, PGRMC1,
ITGB2, HMOX1, LEP, SMUG1, GIP, F9, CD4, DNTT, PTGIR, TGFB1, IGF1, PRL, NPS, CD68, PTCH1, TBXAS1, AAAS, PPY, PTH, CD44, AKT1, F7, MGAM, GLUL, SLC50A1,
LDB3, PTGDS, ZNF135, CXCL8, EDNRB, ERG, TLR4, C5AR1, GHRL, TIMP2, CAV1, MYLK, CASP3, NPPB, PPP1R12A, AQP1, PYY, CTNNBIP1, ADM, SERPIND1, KDR, ITGAL, TH, HECA, CD79A,
HCN4, CYP3A4, CXCL1, HTR1B, TRPC7, NOS2, AOC3, TNNT2, IL2, NTS, GJA1, EHMT1, IL1A, HIF1A, BDKRB1, FTL, FLT1, CD59, HTR3A, GRP, PATE1, TP53, JAK2, FTH1, BCHE,
RDH11, TFPI, COLQ, PYGB, PYGL, TIMP3, CHGA, PYGM, PARVA, CRH, KRT19, PDSS1, ANGPT1, TSPO, HTR1D, DECR1, LYVE1, CCL21, BDKRB2, PSG8, ELANE, GPX1, CHRFAM7A, WT1, RICTOR,
FOS, PTAFR, TBXA2R, MME, BAX, GPX5, EDA, ACTRT1, GPX4, CYP2E1, DPP4, ACHE, TNNI3, TTR, ENO2, PXDNL, GCK, TERF2, HPSE, CCKAR, INSR, RASGRP2, PIK3C2A, CALM2, CALM3,
ADRA1B, NCOA1, CALM1, TF, ADAMTS13, MMP1, SEPTIN2, ENG, PRCC, UTS2, IRS1, IL10, PTGS2, NPPC, ITGA2, ADO, HP, JUN, HPR, EZR, ABCB1, COMT, PER1, PROCR, CFL2,
KRT7, FGD1, FUT7, SLC25A16, HTR1A, SERPING1, OR7D4, F2R, TRPC6, ST3GAL4, SLC35B2, GLS, RRBP1, PTGER4, RNASEH2A, GH1, APOE, CCL4, CD36, CCL3, PER3, PROC, PDPN, GLS2, PF4,
ACVRL1, GAL, SCARB1, KCNMA1, FGF1, CLEC3A, CTH, LARS1, TAC3, CMA1, F11R, MET, APLNR, GJA5, SYP, LDLR, WIPF2, PDGFB, SCARB2, HSPA4, PER2, HMGB1, DNM1, BMS1, ACTG1,
CLEC2B, FBXO2, IGLV2-14, MRPL51, HTR2C, ADCY2, CLEC10A, GGT2P, PROM1, UBA52, PNMA2, TAGLN, KCNA5, CDH1, ADRA2A, OCLN, HSH2D, CALD1, PKM, SERPINA10, AMY2A, SEBOX, CCR2, EXOC2, THOP1,
PLA2G1B, ACTB, KRTAP1-3, LYZ, CXCR2, MAPKAP1, LAP3, SORD, CPB2, ANXA1, PIH2, DORIP1, PDE9A, NCBP1, KRTAP1-1, ADGRL4, GPANK1, NT5E, TLR2, IFNA1, FES, C18orf54, VEGFC, CPA6, GHRH,
EVC2, CLDN5, GSTA1, KCNJ13, SLC2A2, GSTA3, SOD3, GSTA4, GSTA2, ADRB1, CPB1, ESR1, NCR3, PKLR, ROCK1, MLN, AMH, HPN, NOS1, NAA10, CYSLTR2, HAND2, CYP7A1, THBS1, NF1,
HK2, AIRE, STX8, MB, CPS1, EPO, ADRA1D, CLCA1, PDGFA, EHF, CR1, SMTN, CBY3, MMP3, PIK3CG, ROCK1P1, NETO2, PLCG2, GPR83, PAAF1, PRRC2A, EEF1A1P6, UBE4A, CLCA2, PPBP,
CXCL12, NPR3, CASP8, EEF1A1, DBH, SCEL, EPGN, MBTPS1, GLYCAM1, CCL13, SHC3, PLD5, ADGRG6, COL18A1, FFAR3, IRS2, IGLV3-21, UST, SPP1, LMO7, TRPC1, DLL1, SRC, IL1RN, FOXO4,
CCND1, POLI, XDH, F11, DNM2, IGLV2-8, KRT8, PPARG, RBMS1, AGT, RASL11B, SERPINA4, PTPRC, NLRP12, FUT2, FBL, CCR7, SEMA3D, TP63, CASP9, BATF2, GAPDH, FST, MMUT, CD7,
TIMP4, SUCLG2, ICAM2, DBNL, NALF2, NKX2-5, PRTN3, B3GAT1, SZRD1, PNRC1, MYH11, FABP3, CD6, PGR, SDC1, GLTP, APP, TLN1, MYOCD, RRM1, FBXL20, HRH1, CXCL10, COX5A, FBN1,
COMMD7, PNP, CGA, PIDD1, DCT, TARP, PANK4, OR2H2, TRIM37, AGER, LAPTM4B, YY1AP1, LCK, HLA-DOB, PTGS1, LBR, TRMT9B, THY1, HTR1F, HRH3, F13A1, RBM10, SPTA1, COL14A1, PTGIS,
RELT, EMCN, SYNM, VEPH1, PPIG, ADA, MAOA, FUT4, TMBIM4, APOB, CSN3, BET1, TYMP, CTTN, CBS, OR10A4, ENTPD1, HSPD1, C1QTNF12, USH1G, ANO1, CCKBR, LALBA, KRT20, CLCA4,
LAMB2, TBX18, HAS1, TNC, GRINA, BTNL2, ZDHHC2, RYR3, GP6, S100A4, DNAI1, SLC5A4, HINT1, LCN2, FBLL1, LBP, ANGPT2, EQTN, LTF, FLT4, GRK2, ACP3, AASDHPPT, RYR1, RALA,
AGTR1, PPM1D, ARHGEF12, HSD3B1, APOH, MEGF9, ITGB3, G6PD, IL4, MKI67, PDLIM5, SLCO1B1, NDUFA8, NCAM1, CXCL2, MMP14, OPRM1, PAH, PTHLH, MTOR, CYP2C9, KIF12, SLC25A15, GJB6, SPRR3,
PLEKHN1, TNFRSF1A, FURIN, HERC3, EDN2, MMP13, BMPR2, ATIC, ADRA1A, CA2, KLK1, CRNN, BLOC1S6, IPPK, CIMIP1, CAMKV, PDZK1IP1, FBLN5, HTRA2, P2RX1, NR1H4, HAND1, OAT, ANKRD42, ENTPD2,
F2RL1, RGS5, AQP2, MCM8, OXTR, CRCP, SERPINB1, MMP7, JAG1, AQP3, SLCO2B1, HRAS, GPR17, RAC1, TRH, PCDHA10, NRP1, HGFAC, DLL4, ERF, PREX2, CDK5RAP3, SLC7A2, TCEA1, TAF8,
SLC7A1, NUDT21, SHBG, MKKS, SETD2, ID4, FBXO42, SIX2, RPE, ABO, FOXC2, TRPC5, IDH1, INVS, IL31RA, ZIC3, BSX, OR6B2, IGLL1, NAGPA, KLHL17, TRPM3, HYLS1, ACOT7, TNS3,
PTP4A1, C4A, OR10K1, PITX1, LOXL1, FAR2, RLN2, GAA, SPATA21, POLR1D, LRRFIP1, PRKCSH, PARK7, PHYH, ANKRD11, APCS, APOA2, PLCE1, CD99, ARR3, GLA, GRAP, TUBE1, AADACL3, JPT1,
NFKBIB, GSTZ1, PDLIM1, NUMBL, SH3BP5, LPXN, MAN2C1, NPB, MYH10, SCG5, ADRA2C, POLE, SCO2, LARGE2, SERTAD3, KCNJ4, BCL6, AJAP1, BIN2, REXO2, SLC29A3, MARK1, NDUFS7, CTNND1, CFL1,
DOCK6, CAVIN3, AGXT, RBM15, ZBTB17, THEM5, NUTF2, OR10R2, PITX2, CFH, FLVCR2, NANP, TGS1, ARHGEF16, ADAMTSL3, TGM5, CYTIP, TEX15, ACRBP, FICD, PIM1, RXFP2, SLC22A20P, CXCL11, FAF2,
IARS1, STS, COL15A1, CHAT, PAGE5, KRT84, MLANA, KCP, NBL1, TBX3, CAPNS1, DERA, RXFP1, HYAL4, RGS18, CIC, IMPA1, BCL2L1, MTAP, HSD17B1P1, PHB1, MYH9, CAND2, NOVA2, ABHD2,
NDUFB9, CTAG1A, PRKAG2, IGLV5-52, OR4F29, GAP43, CXCR3, CTAG1B, PAX5, TMOD1, LEMD3, AVIL, MESP2, CORT, MATN2, ROS1, PDXK, NFATC2IP, BARX1, COL6A2, FOXL1, CNTN3, ADD3, LTBP1, MCPH1,
AOC2, TSPAN7, S100B, SHOX2, INSC, GJC1, ST3GAL6, SLC38A4, HCN2, CKB, CD99L2, BRD7, DYNLT1, MAOB, BCAS2, CDK10, SEMA3E, ESRRG, SALL4, AACS, NCBP3, AADAC, MLXIPL, LEFTY1, MAMDC4,
FZD2, PBRM1, MYL2, CCN4, FANCL, ANKRD1, TMEM131, LTB4R, CD300LG, CCL27, TIE1, FSCN3, UGT1A3, SMC5, COPA, NLE1, UBE2D3, SLC22A8, TNRC6A, ADRA2B, IGLV3-19, ETV3, RPS19, PTCRA, MS4A1,
TCN2, IL33R, GRAP2, PRKCQ, FSCN2, NUDT6, KCNJ2, GATA4, ENHO, UTS2R, GNB1, OPN3, SLC36A4, PYCR1, KLF17, PAX2, OXT, SGCD, DCP1A, SCN7A, PLXND1, USF1, EIF2B1, DENND2B, PLEKHG5,
HDC, DDI2, UGT1A7, CXXC5, NEFM, APOLD1, UGT1A10, UGT1A8, UGT1A5, KDM5C, UGT1A4, NUTM1, MALL, SIX5, MIF, CDH2, CCL19, ALLC, ZFPM2, LDHC, CHST7, MYH6, UGT1A9, PSMD4, MEFV,
TCN1, FPR1, ASPSCR1, EDIL3, LSM1, ATP2C1, APOC1, TWIST2, MESP1, PXDN, SLC35C1, MIA3, TXNL1, TDH, RBFOX1, CDKN1B, NEDD9, TPST2, BEST3, CHEK1, MTSS1, WRNIP1, LAX1, PGC, ITGB8,
HVCN1, TSPAN10, PI4K2A, ITGB6, PPP1R3B, ITPR2, CD5, OGFR, BANF2, ABCC6, BLVRA, HDAC10, HTR7, GRHL1, MAGED1, HSD11B1, PIN1, UGT1A1, ARHGAP32, CCL25, SLC8A1, GLG1, B4GALT5, DEPDC1, ITGA5,
ADH7, CYBA, PTGFR, ELN, KCNAB3, COG2, ITGB7, GCKR, CCT4, EGFL6, NOX1, EPCAM, CCL28, ITIH2, MECOM, TPST1, BCO1, XPR1, VTA1, HLA-DQB1, RER1, MAPT, MASP1, ADORA3, REG3A,
VIL1, ATAD3C, HSPE1, ESM1, NELFE, IL17RD, KLF10, OSGEP, CALCR, BMP5, SDC3, WNT5A, GOLM1, BRD4, CAV3, ALDH4A1, EXTL3, OGDH, TMEM51, KLHL21, RASIP1, RDX, CDSN, ABCA3, MAT1A,
TNFAIP2, FBXL15, GJB1, TRIM21, GPT, EFNA5, PPM1G, GPBAR1, ISL1, MPST, NDUFS2, PIK3CD, SYK, PNKD, RPL10, LUZP6, KDM6A, S1PR3, COL8A1, TXNDC17, GPD1, NHERF4, ADRB2, SH2B3, MYH7,
NBPF1, HNF1B, CYP20A1, ITIH1, CDK14, COL4A4, TPP2, CTSG, SLCO4A1, GLP1R, SLCO1B3, SPEG, GSTO2, UGT1A6, MAGEA9B, OR10T2, MAGEA9, TEK, PRB3, CCNG1, ECE1, CYP11B2, FOXP1, PLCL1, IFITM2,
NFKB1, FZD1, UBE2D1, SLC17A5, WTIP, SEMA6C, CTSC, CCM2, VEGFB, TUSC3, KLKB1, FSCN1, TAAR8, CDAN1, H1-10, SLCO1C1, XRCC4, ME3, RHOA, DYNLL1, CYP27A1, GGH, EWSR1, MRI1, ALS2,
TRDN, MAP4, IRX2-DT, ARG2, CXCL13, RAB3D, IKBKG, IGFBP2, CDKN1A, ARRB1, DAXX, FPR2, MSN, LDHA, TENM1, IL2RA, CLDN12, HOXD4, TAOK1, TRPV2, ARMC9, MTX1, CXCR5, LRSAM1, MYBPC3,
SLC6A13, RAC3, TAC4, ITGB4, RASGRP1, IER3, ANXA10, AK3, H2BC26, RND1, H2BC18, H2BC9, H2BC5, PCCA, HPRT1, INHA, MAFF, MLEC, HSPBP1, DHCR7, RRAS, AKR1B1, H2BC1, DNAH5, TLE1,
GJA4, LRBA, EGR1, TYK2, TNFRSF21, F2RL3, CHL1, SHD, STAT3, MRAP, ABCC3, TNFRSF6B, GATM, DGAT2L6, SPARCL1, CCL17, ACSL1, SULT2B1, KLB, TPM4, SERPINB3, ITGB1, PDE1C, RGS3, DHRS2,
ARPP21, NYX, MIB1, CCR5, PTGES3, H2BC7, H2BC4, CD82, FYB1, CYP19A1, MPP3, PPT1, IL33, GRB2, HARS1, SEMA6A, PDGFRA, KIR2DL4, IGHV5-51, KCNA2, ANXA8, FBXW2, IKZF3, NT5C, TBX5,
ZBTB20, INTS11, PPL, VPS11, LGALS7B, DSTN, SLC6A1, CCL15, RECQL, IRF6, NMB, IDS, CADM1, IGF2BP3, SIX6, KCNMB1, COL8A2, MIRLET7B, GPC1, IGF1R, SLC13A2, TRIM25, CD40LG, ARHGEF25, PDXP,
DAND5, AIPL1, LMNB1, HRH2, PCDH9, GFER, PPP1R1A
